GO term: very long-chain fatty acyl-CoA hydrolase activity
Species: Mus musculus
Database: Gene Ontology annotations
Description: Catalysis of the reaction: a very long-chain fatty acyl-CoA + H2O = a very long-chain fatty acid + CoA + H+. A very long-chain fatty acid has an aliphatic tail containing more than 22 carbons.
Identifier: GO:0052817
Parent terms: is a fatty acyl-CoA hydrolase activity
Aspect: molecular function
Evidence codes: IEA electronic annotation; ISO sequence orthology; ISS sequence or structural similarity

Genes annotated directly (5):
- Acot3 (acyl-CoA thioesterase 3): enables, IEA
- Abcd1 (ATP-binding cassette, sub-family D member 1): enables, ISS; IEA; ISO
- Abcd3 (ATP-binding cassette, sub-family D member 3): enables, ISS; ISO
- Baat (bile acid-Coenzyme A: amino acid N-acyltransferase): enables, IEA; ISO
- Abcd2 (ATP-binding cassette, sub-family D member 2): enables, ISS; ISO
